Gene set: Bronchioloalveolar Adenocarcinoma
Species: Homo sapiens
Database: Enrichr library DisGeNET
Set type: genes associated with a disease
Resource: https://www.disgenet.org

Genes (88):
- ABCC3 (ATP binding cassette subfamily C member 3)
- ACIN1 (apoptotic chromatin condensation inducer 1)
- AICDA (activation induced cytidine deaminase)
- AKT1 (AKT serine/threonine kinase 1)
- ALK (ALK receptor tyrosine kinase)
- AQP5 (aquaporin 5)
- ATF2 (activating transcription factor 2)
- ATR (ATR checkpoint kinase)
- AURKB (aurora kinase B)
- BRAF (B-Raf proto-oncogene, serine/threonine kinase)
- CAV1 (caveolin 1)
- CCND1 (cyclin D1)
- CDKN1B (cyclin dependent kinase inhibitor 1B)
- CDKN2A (cyclin dependent kinase inhibitor 2A)
- CLDN18 (claudin 18)
- CYP19A1 (cytochrome P450 family 19 subfamily A member 1)
- DCUN1D1 (defective in cullin neddylation 1 domain containing 1)
- DLEC1 (DLEC1 cilia and flagella associated protein)
- DMP1 (dentin matrix acidic phosphoprotein 1)
- DYRK2 (dual specificity tyrosine phosphorylation regulated kinase 2)
- EGFR (epidermal growth factor receptor)
- EIF4E (eukaryotic translation initiation factor 4E)
- EMX2 (empty spiracles homeobox 2)
- EPHB2 (EPH receptor B2)
- ERBB2 (erb-b2 receptor tyrosine kinase 2)
- FGFR1 (fibroblast growth factor receptor 1)
- FHIT (fragile histidine triad diadenosine triphosphatase)
- GAST (gastrin)
- GHRH (growth hormone releasing hormone)
- GPX3 (glutathione peroxidase 3)
- GPX7 (glutathione peroxidase 7)
- GSTM2 (glutathione S-transferase mu 2)
- GSTM3 (glutathione S-transferase mu 3)
- HGF (hepatocyte growth factor)
- HTC2 (hypertrichosis 2 (generalized, congenital))
- HYAL2 (hyaluronidase 2)
- IFNB1 (interferon beta 1)
- IL31 (interleukin 31)
- IL33 (interleukin 33)
- IRF1 (interferon regulatory factor 1)
- KIF5B (kinesin family member 5B)
- KRAS (KRas proto-oncogene, GTPase)
- LOX (lysyl oxidase)
- LOXL1 (lysyl oxidase like 1)
- MAP3K8 (mitogen-activated protein kinase kinase kinase 8)
- MAPK1 (mitogen-activated protein kinase 1)
- MDH2 (malate dehydrogenase 2)
- MET (MET proto-oncogene, receptor tyrosine kinase)
- MIR130A (microRNA 130a)
- MIR144 (microRNA 144)
- MIR19A (microRNA 19a)
- MIR345 (microRNA 345)
- MIR362 (microRNA 362)
- MIR497 (microRNA 497)
- MSI1 (musashi RNA binding protein 1)
- MSN (moesin)
- MST1R (macrophage stimulating 1 receptor)
- MTOR (mechanistic target of rapamycin kinase)
- MUC1 (mucin 1, cell surface associated)
- MUC6 (mucin 6, oligomeric mucus/gel-forming (gene/pseudogene))
- MXRA5 (matrix remodeling associated 5)
- OCIAD2 (OCIA domain containing 2)
- OPRM1 (opioid receptor mu 1)
- PIK3CA (phosphatidylinositol-4,5-bisphosphate 3-kinase catalytic subunit alpha)
- PPP2R1B (protein phosphatase 2 scaffold subunit Abeta)
- PRKN (parkin RBR E3 ubiquitin protein ligase)
- PRKRA (protein activator of interferon induced protein kinase EIF2AK2)
- PTEN (phosphatase and tensin homolog)
- PVR (PVR cell adhesion molecule)
- RAD51 (RAD51 recombinase)
- RASSF1 (Ras association domain family member 1)
- RBBP6 (RB binding protein 6, ubiquitin ligase)
- RDX (radixin)
- S100A2 (S100 calcium binding protein A2)
- SFTPA2 (surfactant protein A2)
- SFTPC (surfactant protein C)
- SIX3 (SIX homeobox 3)
- SLC67A1 (solute carrier family 67 member 1)
- SLC7A5 (solute carrier family 7 member 5)
- STK11 (serine/threonine kinase 11)
- TACSTD2 (tumor associated calcium signal transducer 2)
- TERT (telomerase reverse transcriptase)
- TGFBR2 (transforming growth factor beta receptor 2)
- TMBIM6 (transmembrane BAX inhibitor motif containing 6)
- TP53 (tumor protein p53)
- TP63 (tumor protein p63)
- VAV1 (vav guanine nucleotide exchange factor 1)
- VEGFA (vascular endothelial growth factor A)
